Disease: Congenital Hydrocephalus
Species: Homo sapiens
Database: DisGeNET, curated associations
UMLS: C0020256
Class: Congenital Abnormality

Associated genes (8):
- CCDC88C (coiled-coil and HOOK domain protein 88C): score 0.34; CTD; 0 papers
- HYDIN (HYDIN axonemal central pair apparatus protein): score 0.32; CTD; 2 papers
- WDR81 (WD repeat domain 81): score 0.31; GENOMICS_ENGLAND; 1 papers
- CCND2 (cyclin D2): score 0.30; CTD; 1 papers
- THAS (thoracoabdominal syndrome): score 0.30; CTD; 1 papers
- SIN3A (SIN3 transcription regulator family member A): score 0.30; CTD; 1 papers
- IFT122 (intraflagellar transport 122): score 0.30; CTD; 1 papers
- CRPPA (CDP-L-ribitol pyrophosphorylase A): score 0.30; CTD; 1 papers
